CCLP1
Homo sapiens, Harmonizome dataset DepMap CRISPR Gene Dependency

Intrahepatic Cholangiocarcinoma cell line (Cancer Dependency Map)

Link: https://depmap.org/portal/cell_line/ACH-001959
Set type: cell line
Association: gene-cell line associations by sensitivity of cell line to gene knockdown
Measurement: relative cell proliferation

Genes (551):
CHCHD7, MRRF, GLCE, PHF6, MTIF3, SCLY, PREPL, MAN1A2, CHD7, PRR12, KAT14, KIF20B, PHLPP2, MGRN1, SALL1, ZNF292, ZMYM3, EEIG2, THAP7, GPAT4, AP2B1, TMOD3, COQ6, C1QL2, PLCG1,
PHIP, C12orf71, ITGA2B, TLL1, SEMA4C, PWWP3A, RAPGEF6, DRC3, ATM, MALSU1, ARL4A, GNA13, AAGAB, PPIP5K2, ETV4, SERP1, LGALS7, GTPBP3, CBLN3, FASTKD4, ZNF226, PTCH1, SLC39A9, DIAPH3, VAPA,
TMEM126B, B4GALT7, GATA3, HMGXB4, NUDCD1, LGALS3, LRP8, GID4, DYSF, CRTAP, GNLY, HDHD2, WDR44, FMNL2, PSENEN, ZNF384, FOXD4L5, LRMDA, IRS1, ATPAF2, INPP5K, CHD5, CANT1, KIDINS220, CHD2,
SH2B1, DLAT, PCDH10, ZNF839, GTPBP10, NR0B2, CAMSAP2, STIP1, MTRFR, UROS, SMARCC1, TOM1L2, GIMAP5, B3GALT6, CPAP, NTN3, MECR, EZH2, MBD3L1, NUBPL, BEND3, SLC52A1, MOSPD3, ARHGAP1, C6orf89,
DNAAF5, PAK4, TBX1, MRPL1, CAPG, TMEM165, MRM3, TMEM26, HMGCLL1, SRD5A3, CDK5RAP2, ZRANB3, EXT2, HCRTR2, MDFI, TRAM2, PCYT2, RAB5C, NCDN, CHD1, OTUD6B, IRF2BP2, PPP1R35, CSF1, FOXRED1,
COQ7, B3GAT3, SLC7A6, HEMK1, DHRS3, ZBTB43, HEYL, NDUFAF6, CMTR2, OR8G5, GFM2, CABP7, RIC8A, SYAP1, DIPK2A, KHDRBS1, MESD, XRCC4, OR4C3, ATP6V0A1, SLC25A1, MRPL13, DMAC2, RMND1, GDPD2,
XPR1, MTERF4, SLC13A2, DGKZ, ATP2B1, FGFR1, PIH1D1, HDAC5, KPNA1, LNX1, ATP5MGL, MCAT, PBX2, USP19, RGS9, SEPTIN11, DACT3, PAK2, TMEM232, ETFRF1, SLC15A2, NCSTN, ZNF513, PDGFB, SNX21,
SDC4, SLC25A51, RTN4IP1, SLF2, OR52D1, SRRD, DMAC1, SPRING1, FRS2, ANKRD28, ZNRD2, VWCE, TET3, SPHKAP, GANAB, BCAR1, UBALD2, CYB5R4, ACTR5, COG5, MTG1, SMYD5, MBD6, PLCH1, EZH1,
CTNNB1, WDR4, ICMT, PARP15, CPOX, EXT1, MPRIP, RPUSD3, CNPY2, USP16, FEZ1, ATF7, G6PD, ITGA5, PTPRB, SPATA2, CNOT10, PAK5, SPARCL1, CCP110, TRIT1, SLC30A9, CARD14, SLC48A1, OXSM,
ANKRD52, HMBS, PLEKHA6, GNAI3, NDUFAF5, MAGED1, TXN2, SP3, VAMP1, MYO15A, SEPTIN2, IZUMO1, ECSIT, ARID1A, SLC31A1, NDUFA3, GRSF1, DPH5, JUN, CILP, DOLPP1, PCDHB1, KCNJ16, CCDC144A, CCL8,
MGAT1, FAM111B, STT3A, VWA3B, SLC25A19, ZFAT, ZDHHC22, PRDX1, GUCA2A, POC5, COX14, TFB1M, OR6Y1, NDUFA10, PHKB, TSNAXIP1, LAIR1, MRPL42, MRPL2, PLEKHH2, PSG11, NDUFV2, PDHB, TRIR, SHOC2,
STEAP3, FURIN, UNC13A, GTPBP8, CTDSPL2, ANAPC16, KLHL15, ARHGAP23, SIX6, PET117, SOX9, TREM1, SMARCD2, GGCX, PURB, ADNP, TEAD1, JAM3, LRRC57, MRPL44, CCDC32, EMC6, ATP5MJ, DIDO1, TXNDC9,
KDM5A, SLC46A2, ZNF697, SLC17A7, NDUFB2, CARS2, GAPVD1, XYLT2, ATXN7L3, POLG2, MTFMT, IBA57, CRAMP1, SCAF4, TMEM208, MSC, ZNF653, MTERF3, FBXL19, PLSCR3, SPPL2A, IQCF5, SLMAP, UBTD1, POTEM,
CSTF2, TFPT, SYDE1, TMEM161B, MRAS, MTF1, NDUFAF7, EED, MRPL40, FH, EPB41L4A, SLC35B2, FNDC3B, PRKCSH, MRPL22, PDIA3, NDUFS7, ELAVL1, NDUFA1, PRPSAP2, ACBD4, UGP2, PCIF1, ANKAR, ELMO2,
PDE12, CHTF18, NDUFAF4, POLG, ATRN, CEP85, NDUFB5, OR10W1, TRMU, APOBEC2, RGL3, CKAP2L, COQ3, CPD, PDHA1, ELK1, EXTL3, PTAR1, COA6, GYG1, SUPT20H, DSCC1, TRUB2, SLC25A22, HHATL,
GLG1, DAOA, DDX28, ERCC6L, DHX30, GKN1, MAPRE3, TMEM63C, GSC, CISD3, HS2ST1, HELZ, CBLL1, SLC61A1, PPP1R3G, ELK4, HUNK, NOXO1, RNF166, PINX1, RELB, MMGT1, TRAM1L1, UBE4A, SCN1B,
LEO1, TMEM248, CS, SMAD4, CEP290, DARS2, ZEB2, ITPK1, OR5T3, USP48, ADNP2, FOXK1, MTRES1, MYBL1, TEAD4, ASPM, MRM2, TANGO2, CTAGE1, COQ5, NDUFC1, PRRC2B, MTO1, OR2AP1, MTX3,
TTLL5, BRINP2, CEP152, TADA1, GADD45GIP1, ZSWIM8, DPH6, SCO2, SLC38A2, ALG8, INO80E, MTA1, MAGT1, RAD51AP1, KRTAP19-3, KPNA5, PTDSS1, TPRN, MRPS15, OR6C6, POMT1, IFNL2, TBC1D28, MRPS17, PYDC1,
ARL5C, SNX20, LCN2, FLII, COL15A1, MRPS33, HBM, NDUFB11, NGRN, CHN1, HOXC5, TRMT61A, GATB, PDS5A, UCHL5, BAIAP2L2, ZNF276, SLC7A1, IGF1R, SERF2, HOXD9, ATP5PF, PGM3, CERS1, RALGDS,
F2R, GCSH, SIRPB2, CDIN1, PXN, BLTP2, OR5M9, TFAP4, MRPL48, NLRP4, NIPA2, FGFR1OP2, DDX1, GDI2, INHBB, MYO7B, GET4, PALB2, P4HB, ACSL3, TMEM158, ADAT2, PTPRF, APOBEC3C, WAPL,
PUS3, ESCO2, SLC25A36, FAM171A2, CHD8, FASN, DCPS, HRC, IL17C, CDC42EP3, SEPTIN14, CIRSR, OR11A1, FASTKD5, NIPBL, HLA-DOB, ZFP36L2, PDCL, HIGD2A, NLRC4, LIN54, TAF4, UQCR10, HDAC7, ZFP1,
COX10, MTRF1L, TMCO6, PRUNE2, OR52E2, TMEM11, MRPL30, AKTIP, AKAP8L, PMVK, PHACTR4, LCMT1, KLF6, TLCD3B, KDM3B, C6orf141, NDUFAF3, ITGB1, NKX6-2, HEMK2, CC2D1A, TSSK6, VPS53, PTCD1, SPEN,
CHST3
